Organism: Danio rerio
Source: Gene Ontology annotations
Aspect: molecular function
Evidence codes: IEA electronic annotation

Genes annotated directly: enables, IEA (5):
mpg, neil3, nthl1, smug1, tdg.2

Further genes annotated to more specific terms (3):
mutyh, ogg1, ungb

GO term: DNA N-glycosylase activity
Catalysis of the removal of damaged bases by cleaving the N-C1' glycosidic bond between the target damaged DNA base and the deoxyribose sugar. The reaction releases a free base and leaves an apurinic/apyrimidinic (AP) site.
Identifier: GO:0019104
Synonyms: DNA glycosylase activity
Parent terms: is a hydrolase activity, hydrolyzing N-glycosyl compounds; is a catalytic activity, acting on DNA
Child terms with annotated genes: mismatch base pair DNA N-glycosylase activity (2); oxidized base lesion DNA N-glycosylase activity (2); alkylbase DNA N-glycosylase activity (1); deaminated base DNA N-glycosylase activity (2)
